Gene set: GOBP_PYRUVATE_DECARBOXYLATION_TO_ACETYL_COA
Species: Homo sapiens
Database: MSigDB 2026.2.Hs, GO biological process
Description: pyruvate decarboxylation to acetyl-CoA
Exact source: GO:0006086

Members (16):
DLD, PDPR, PDP1, DLAT, BCKDK, PDHB, TPK1, PDK1, PDHX, PGK1, PDK3, PDK4, PDHA2, PDK2, SIRT4, PDHA1
